Transcription factor: ZNF30 (zinc finger protein 30)
Species: Homo sapiens
Database: ChEA3, Enrichr query co-occurrence library
Content: the 300 genes that most often appear with the factor in gene lists submitted for enrichment analysis

Co-occurring genes (299):
EGR1, SMIM29, NCOA3, POLR1B, SERPINB8, ZNF239, BHLHE40, LRIG1, PXDN, ZNF566, ZNF573, HOOK2, AURKB, ZNF260, ZNF302, ARHGAP42, GNPDA1, ZNF615, HOOK1, POLR1G, RGS2, CXCL10, DDIT4, CADPS2, BCL11A,
IL7R, ZNF571, ZFP82, AKAP12, FZD9, ID1, PIGU, ZNF404, HHAT, PKIA, PKN1, XK, ABLIM1, ZNF567, ZFP30, FLNB, PMEPA1, ID3, CELSR1, VSIG2, ZNF792, ITM2C, CHD6, ZNF420, CHEK2,
POPDC1, ZNF607, EPRS1, NELL2, E2F5, VCAN, PDE4DIP, NFE2L3, ZNF529, EPHA4, ETS1, ZNF331, ZNF480, PTP4A3, ITGA6, ARRDC4, DLEC1, BIRC3, ZNF419, DUSP5, ZNF443, METAP2, ZNF559, ZNF14, ZNF606,
ZNF680, ZNF823, PDPK1, ATF3, MTUS1, ZNF180, ZNF91, KLF12, SLC27A2, ZNF616, ZNF283, ZSCAN18, BCL11B, MYC, ZNF681, LEF1, GPAT3, SESN1, SOCS2, SACS, IFIT1, PPP1R15A, SYTL2, ZNF569, SGK3,
MRTFA, FANCA, GARRE1, CDC7, MLF2, ZNF23, FOS, ABCB1, IMPA2, PAQR8, PRKCSH, FRY, SLC16A9, ALDH5A1, EPHX2, RETREG1, ZNF585A, ZNF138, CPA4, TGFBR3, MKI67, DUSP6, ZSCAN31, ZNF268, ZNF614,
NEURL1, LGALSL, ZNF485, ZNF92, FAM117B, SLC39A10, PTPN13, INPP4B, SATB1, ZNF850, AFF3, NIBAN1, NCEH1, WDR3, FGFR1, SAXO6, KCTD12, ZNF184, ZNF227, FAM111B, ZNF181, ZNF100, ZNF273, ALDH1A3, ZNF285,
ZFP14, CCND1, LCOR, ZNF45, MAP7, ZNF697, ZNF415, LPIN1, NAPEPLD, ZFP62, KLF6, PARP9, ZNF551, ZNF613, ZNF83, DST, KDM5B, NR4A2, SRSF6, GBP3, TNFAIP3, PLK2, MX1, SYBU, SLC16A14,
PRMT6, SLC2A3, NRCAM, OSER1, ZDHHC23, PRAG1, ZNF266, SERPINF1, EFNA2, COLEC11, MYH10, FIGNL1, KIF21A, TCF7L2, CXCL8, ZNF107, ZNF627, CDCA7, BACH2, NFXL1, PALLD, CRIP2, SRCAP, KIF20B, ZFP69B,
ZNF502, ZNF28, ARNT2, LRRN3, ITGA2, ADAMTS1, ASRGL1, KBTBD6, RHOBTB1, PDE4D, KBTBD7, TTC3, GPAM, ZNF226, ZNF382, H2BC5, ZNF232, ZNF540, ZNF248, ZNF320, THBS1, HLTF, NOL6, CROT, FCGBP,
NT5E, LGALS12, SLFN5, VEGFA, ZNF84, ZNF426, ZNF682, GDF15, RRS1, PRNP, PAG1, SLC7A11, PLAUR, SORL1, PIK3R1, FAM169A, FEM1C, STAMBPL1, ZNF608, NREP, ZNF43, DDR2, TXNIP, HIVEP3, RIGI,
PODXL, ADM, RHOU, TMEM170B, ENC1, LRATD2, MAFF, GRAMD2B, PANK1, ZNF254, ZNF610, AHNAK2, ARL4C, TRAF5, FMO4, TSEN2, LSR, NETO2, ARID5B, PHLDA1, FRMD6, RPP40, ZNF441, ZNF85, ZNF700,
IVNS1ABP, MEIS2, IFI44, MXD1, UBASH3B, H2AC6, H1-0, NEDD4L, ZNF558, ZNF772, MAP1B, SERPINI1, PTGS2, ATP1B1, TSPAN5, SPON2, COASY, ASNS, CCND2, BMAL2, EXPH5, DPYSL2, KITLG, SOX4
